Organism: Homo sapiens
Source: Probes & Drugs

Targets (14):
- MAPT (microtubule associated protein tau): biochemical pActivity 4.65
- CYP2C19 (cytochrome P450 family 2 subfamily C member 19): biochemical pActivity 7.0; cellular pActivity 5.52
- NR1I2 (nuclear receptor subfamily 1 group I member 2): biochemical pActivity 5.83
- CYP1A2 (cytochrome P450 family 1 subfamily A member 2): biochemical pActivity 5.6
- LEF: biochemical pActivity 5.3
- CACNA1C (calcium voltage-gated channel subunit alpha1 C): biochemical pActivity 4.6
- CYP2C9 (cytochrome P450 family 2 subfamily C member 9): biochemical pActivity 5.9
- SQLE (squalene epoxidase): inhibitor
- CYP51A1 (cytochrome P450 family 51 subfamily A member 1): cellular pActivity 4.3
- CYP3A4 (cytochrome P450 family 3 subfamily A member 4): biochemical pActivity 5.4
- LMNA (lamin A/C): biochemical pActivity 4.65
- TDP1 (tyrosyl-DNA phosphodiesterase 1): biochemical pActivity 4.7
- KCNH2 (potassium voltage-gated channel subfamily H member 2): inhibitor
- HTR2B (5-hydroxytryptamine receptor 2B): cellular pActivity 5.8

Compound: TOLNAFTATE
